microRNA set: ribonucleotide binding
Species: Mus musculus
Database: miEAA, miRPathDB GO Molecular function mature

microRNAs (2):
mmu-miR-151-5p mmu-miR-1948-3p
